Organism: Drosophila melanogaster
Source: Gene Ontology annotations
Aspect: biological process
Evidence codes: IBA biological aspect of ancestor

Genes annotated directly: involved in, IBA (5):
Rph Syt1 Syt4 Syt7 Sytalpha

GO term: calcium-dependent activation of synaptic vesicle fusion
The regulatory process by which increased cytosolic calcium levels lead to the the fusion of synaptic vesicles with the presynaptic active zone membrane by bringing primed synaptic vesicle membrane into contact with membrane presynaptic active zone membrane.
Identifier: GO:0099502
Parent terms: is a positive regulation of synaptic vesicle fusion to presynaptic active zone membrane; part of synaptic vesicle exocytosis
